# MTERF1 (mitochondrial transcription termination factor 1)

Organism: Homo sapiens
Source: ChEA3 tissue library, all tissues
Content: genes co-expressed with the factor in samples of this tissue

Co-expressed genes (300):
PHF2P2, CLHC1, FEV, EIF3LP3, FAM221B, MRPL42, AC064836.3, RASSF10, HPGDS, RP11-9J18.1, RP11-484L7.2, RP11-1070B7.3, PSMC6, RP11-561C5.4, ZC3HAV1L, EIF4E, CEP57, ARHGDIG, EEF1E1, DGKB, RSPO2, ZNF92, MAPK1IP1L, ANAPC13, ZNF124,
DYNAP, TMEM161B, BTF3L4, HAUS1, LYRM2, STXBP4, ORC3, LRGUK, TRDMT1, PTH2R, SRSF3, RP11-128B16.5, FAM197Y7, CNEP1R1, HNRNPDL, SUMO1, PTBP2, FAM197Y9, TRAPPC13P1, DDX5, LPAR5, ACP1, PAIP2, SRP9, CFAP210,
MRFAP1L1, ZNF626, FAM106A, CPSF3, ZNF253, SPACA6, CCDC82, RP11-298A10.2, AC090774.2, RP11-561B11.2, XRCC2, IKZF5, PRCD, PSMA3, WDR12, NDUFB3, ANAPC10, SFTA3, CXorf65, NAA15, ZNF292, TSEN2, FAM197Y3, CRYBB2P1, EFCAB5,
PUM3, ZNG1F, ANP32E, INO80D, RO60, CXADR, SH3BGRL, ZNF883, MORF4L1, UBE2V2, RAN, RP11-1021N1.1, PNRC2, RPL7P57, EFCAB6, TEX9, SEC23IP, KIAA1586, LSM5, CHORDC1, RP11-578F21.1, DACH1, PRDX3, TATDN1, SARNP,
THAP6, ZNF93, AP002962.1, LAP3P2, ZNF480, GSKIP, FYB2, ARL3, CCDC90B, RP11-536C10.3, UFSP2, TCEAL8, EYS, HAUS6, H2AZ1, DIP2C-AS1, DCAF13, SKP1, DPH5, TAC1, UBE2N, SPCS1, GSTT2, CTD-2331H12.8, MTRES1,
CFL1P1, DTWD1, SMARCAD1, CTD-2554C21.2, NXNL2, TIGD1, H2AZP6, COPS5, SUMO2, TBC1D32, HAUS3, CSNK1A1, NANOG, LDHB, DRG1, THUMPD1, UTS2B, RBBP4, GOLGA2P8, OLA1P3, RFTN2, TPH2, SUGT1, TEX35, PSMA4,
MCOLN3, HIBCH, ZNF195, AKR1B15, DDX55, RIOK2, BET1, TRIAP1, PBDC1, EPB41L4A, ZNF286A, BAG4, LCLAT1, GTF2H2C, PAAF1, THOC2, ZNF826P, ZNF121, JKAMP, PRDX2P3, YTHDF2, ZNF37A, PCMT1, PGBD2, RP11-320P11.1,
DPH6, GTF2E1, FGF13, SEC11C, ZBED8, RSPRY1, AC000095.9, SLC44A5, ARL4A, CCDC169, TGDS, LHFPL5, DNAJC19, EFCAB3, ACP7, CBR4, ALG11, SDHAF3, SRSF10, AC008268.2, MTBP, EIF2S1, C9orf85, POMP, NLRP14,
PMS1, BCAS2, GSX2, ASCC1, AGBL4, PSMA2, C1orf52, GZF1, EIF4EP2, SSBP1, ZNF207, LLPH, RBM7, RP11-526A4.1, SLC22A25, IGFL4, PCDHA4, GS1-124K5.2, SLC39A10, HELLS, PAK1IP1, NREP, CTD-2022H16.3, AC092610.12, RP1-76C18.1,
PTCD3, RANBP17, BRD8, TSG101, PXYLP1, N4BP2, AK4, ZNF570, KLHL7, CHD7, PSMB5, NDUFAF4P1, FLVCR1, CISD2, RCN2, COX10, AC083899.3, ZDHHC21, POLR2G, INO80C, TPRKB, C11orf58, PPP2R3C, PDE6A, HMGN3,
TRMT61B, PRR4, PRDM7, TAF9B, ARGFXP2, HDX, LSM12, ZNF283, PTCD2, ARID2, ELOC, INSL6, SNRPE, DCLRE1C, NCBP2, EMC4, STON2, PTRH2, FOXL2NB, RAD54B, DPM1, FSIP2, SNRPG, IDH1, ZNG1B,
TRIM67, VBP1, TMEM167A, KLHL9, RPGRIP1L, C17orf75, NDUFA9, CALM2, DHX36, ZNF519, BEND3P1, ZNF644, CDC123, TRMT10C, NUDT9, ZNF100, SKIL, ANGEL2, RPL23AP84, ZNF471, KCNV1, PRH1, IL40, LDHAL6CP, RNF2
